Set: RXRA
Species: Homo sapiens
Database: Enrichr library Transcription Factor PPIs
Set type: proteins that physically interact with the named protein or belong to its complex

Genes (139):
ACVR1, ACVR1B, ARID5A, ASXL1, BCL3, BHLHE40, BHLHE41, BMAL1, BRD8, CASP2, CDK1, CDK2, CHD9, CLOCK, CNOT1, COPS2, CSNK2B, CTCF, CTNNB1, CTSL, DNTTIP2, EDF1, EP300, ESR1, ESR2,
FUS, GADD45A, GADD45B, GADD45G, GATA2, GK, GRIP1, GSK3B, HDAC1, HDAC3, HDAC4, HMGA1, IGFBP3, ITGB3BP, JAZF1, JMJD1C, KIF1A, MAP2K4, MAPK1, MAPK10, MAPK3, MAPK7, MAPK8, MAPK9, MECR,
MED1, MED24, MED25, MPG, MYOD1, NCOA1, NCOA2, NCOA3, NCOA4, NCOA6, NCOR1, NCOR2, NFKB1, NFKBIB, NONO, NPAS2, NR0B2, NR1H2, NR1H4, NR1I2, NR1I3, NR2E3, NR2F1, NR2F6, NR3C2,
NR4A1, NR4A2, NRBF2, NRIP1, NSD1, PARP1, PAX8, PCMT1, PIK3R1, PLK1, PML, PNRC2, POLR2A, POU2F1, POU2F2, PPARA, PPARD, PPARG, PPARGC1A, PRKACA, PRKD2, PRMT2, PSMC3IP, PSMC5, RAD54L2,
RARA, RARB, RARG, RELA, RNF8, ROBO4, RPS6KA6, SFPQ, SIN3A, SMAD2, SMARCA4, SMARCD3, SMN1, SNW1, SP1, SRC, SRF, STAT1, SUMO1, TADA3, TAF11, TAF1B, TBP, TDG, TGIF1,
THRA, THRB, TK1, TMPRSS3, TRIM24, TRIM32, TRIP10, TRIP4, UBC, UBQLN4, VDR, ZBTB16, ZNF423, ZNHIT3
